Disease: autosomal recessive nonsyndromic deafness 66
Species: Homo sapiens
Database: Alliance of Genome Resources disease annotations
Description: An autosomal recessive nonsyndromic deafness that has material basis in mutation in the DCDC2 gene on chromosome 6p22.
Identifier: DOID:0110517
Synonyms: autosomal recessive deafness 66; AUTOSOMAL RECESSIVE NONSYNDROMIC HEARING LOSS 66; DFNB66
Parent terms: is a autosomal recessive nonsyndromic deafness
Evidence codes: IAGP association of genotype and phenotype

Associated genes (1):
- DCDC2 (doublecortin domain containing 2): implicated, IAGP PMID:25601850; IAGP
